# SARS Perturbation 441 Up Genes from GEN3VA Mouse Lung; Accession: GSE68820 Platform: GPL7202 Entry 2

Organism: Mus musculus
Source: Enrichr library COVID-19 Related Gene Sets 2021
Set type: gene sets from coronavirus studies: infection signatures, host interactors and screen hits
Resource: https://maayanlab.cloud/covid19/

Genes (411):
Hk3, Kif20a, Ccr1, Cenpk, Ctss, Palb2, Spdl1, Slc11a1, ZNF705A, Espl1, Uhrf1, Cd84, Gpnmb, Upk3a, Aspm, Cenpf, Aurkb, Ercc6l, Fignl1, Cenpi, Clec4n, Sh2d1a, FCGR1A, Saa1, Ifit3,
Cxcl13, Ubd, Ube2c, Pstpip1, Oip5, Mcm2, Il1r2, Vav1, Slamf8, Kif15, Mad2l1, Gpr31, Syt10, Kif18b, Lgals3bp, Tnfrsf9, Kng1, Trex1, Kif18a, Ankle1, Kif11, Cd72, Smc2, Nusap1, Dlgap5,
Cep55, Fancd2, Bcl2a1a, Cxcl2, Mybl1, Xaf1, Mmp8, Clec4a2, Bub1b, Melk, Traip, Slc26a4, C1qb, Msr1, Ccl1, Slc29a3, Eomes, Slc37a2, Dnase1l3, Cngb3, Xrcc3, Ifit1, Spc24, Nkg7, Dtl,
Kif23, SLFN12L, Lilrb4a, Tbx21, MS4A6A, Aoah, Zbp1, Xcl1, Cdk1, Kif22, Apod, Il6, CCL3L3, Gdf3, Il2ra, Cdc6, C1qc, Lag3, Aunip, Cd48, Evi2a, Grn, Tshb, Oas1b, Cyp26b1,
Sectm1b, Igf2bp3, SAA2-SAA4, Ticrr, Ccr2, CALML5, Il2rb, Il18rap, Hmgb2, Cks1b, Gtsf1, Fsbp, Gpr65, Il12rb1, Ackr1, Ccr5, Zwilch, Mtfr2, Fanci, Lat, Pld4, Arhgap11a, Apobec1, E2f8, Pla1a,
Gpr171, Prim1, Oas2, Ms4a7, Rrm2, C3ar1, Arhgef39, Hsf2bp, Clec7a, Sack1d, Lpxn, Ocstamp, Cenpa, Igsf6, Ncapd2, Dscc1, Cxcr3, Gins2, Gen1, Ttk, Ndc80, Prc1, Cenpe, Gpr68, Hcls1,
Foxm1, Spag5, Lck, Lcp2, Ezh2, Tacc3, Fcer1g, Phf19, Cd160, Tcf19, Cenpm, Tgfbi, Ckap2l, Cpn2, Shcbp1, Brip1, Kifc1, CYP4F2, Esco2, Neil3, Il10, Il12b, Cst7, Pbk, Fbxo5,
Lrr1, Crtam, HLA-E, C3, Fcrl5, Bcl2l15, Mthfd2, Knstrn, Chit1, Slamf7, Clspn, Ifnb1, Cxcl10, Trip13, Agr2, Dhx58, Lrrc25, Chaf1b, Cdca5, Siglec1, Ly86, Mafb, Efcab11, Cxcl3, Dusp2,
Il1rn, Asf1b, Ctsk, Gzmk, Kif2c, Trem2, Ifi44, Fam3b, Gpr176, Stag3, Clec5a, Aldh1l2, Cd3g, Stil, Zranb3, Spc25, Hmmr, Lair1, Il18bp, Cd86, Scimp, Polq, Isg15, Cfb, Gbp5,
Ifit2, Bard1, Incenp, SLFN13, Pycard, Prr11, Ube2t, Anln, Cd8a, Parpbp, Tap1, C1ra, Rad51ap1, Chek1, Rgs1, Ifng, Cxcr6, Rad54l, Nsl1, Oas3, Fasl, Aif1, Folr2, Arl11, Pole2,
Chtf18, KHDC1L, Ifi204, Ccnf, Lrp8, Hpgds, Epsti1, Ccnb2, Ccl2, Mki67, Gatm, Psat1, Lcn2, Racgap1, Troap, Gpr84, Col24a1, Cd69, Rgs16, Ska1, Krt86, Fbxo39, Birc5, Kif20b, Cd300c,
Hells, Sfrp1, Tnip3, Ccl5, Psrc1, Ly9, Ch25h, Kdm4d, Arhgap19, Oasl2, Ifit1bl2, Cyp7b1, Plk1, Ppm1n, Syt12, Hoxc5, Ccna2, Mefv, Top2a, Tpx2, Aurka, Pdcd1, Sirpb1a, Spic, Dpf1,
Kntc1, Cdca3, Cabp4, Cenph, Mastl, Adamts4, Ncapg2, HLA-A, Lacc1, Brca1, Cdca8, Coch, Tnf, Eme1, Phf11, Kynu, Slc7a8, Irf7, Bcat1, Dnph1, Tlr7, Cdca2, Ptpn22, Cdc20, Gpr162,
Il10ra, Apol6, Kcnj10, Cenpw, C2, Rtp4, Cd274, Cd5l, Prss16, Retnlb, Psmb8, Gbp4, Cenpp, KIF4A, Akap4, Reg3g, Tk1, Timp1, Cdkn3, Prss22, Cks2, Ccne2, Stat1, Sele, Pask,
Ccl4, Gas2l3, Iqgap3, Ckap2, Ccne1, Atf3, Cenpn, Chl1, Ca7, Spn, Gins1, Sft2d1, Cmpk2, Chaf1a, Lhx2, Insl6, HLA-F, Gp2, Rsad2, Cd8b1, Ect2, Mxd3, Slamf9, Ctsw, Ccnb1,
Klrc1, Gpr141, Gpr15, Cybb, Fkbp5, Pole, Cxcl5, C1qa, B3galt5, Aadac, Nuf2, Fcgr2b, Creb3l3, Mcm10, CCL13, Exo1, Sapcd2, Rad51, Mis18bp1, Depdc1b, Mms22l, Mcm5, Ubash3a, Depdc1a, Lmnb1,
Ska3, Cdt1, Gfi1, Cdc45, Ncapg, Rad54b, Usp18, Gtse1, Dck, Ca13, Dbf4

Study: GSE68820
